Organism: Homo sapiens
Source: Orphanet rare diseases and associated genes

Associated genes (1):
- FAN1 (FANCD2 and FANCI associated nuclease 1): disease-causing germline mutation(s), PMID:22772369

Disease: Karyomegalic interstitial nephritis
A rare, genetic renal disease characterized by slowly progressive, chronic, tubulointerstitial nephritis, leading to end-stage renal disease before the age of 50 years, manifesting with mild proteinuria, glucosuria and, occasionally, urinary sediment abnormalities (mainly hematuria). Mild extrarenal manifestations, such as recurrent upper respiratory tract infections and abnormal liver function tests, may be associated. Renal biopsy reveals severe, chronic, interstitial fibrosis and tubular changes, as well as hallmark karyomegalic tubular epithelial cells which line the proximal and distal tubules and have enlarged, hyperchromatic nuclei.
Identifier: ORPHA:401996
Parent terms: is a Genetic cystic renal disease; is a Rare disorder potentially indicated for kidney transplant
